Gene set: MP_INCREASED_CRANIUM_WIDTH
Species: Mus musculus
Database: MSigDB 2026.2.Mm, Mammalian Phenotype Ontology
Description: having an increased side-to-side, or lateral distance of the cranium
Exact source: MP:0000441

Members (19):
- Bmp5 (bone morphogenetic protein 5)
- Ankrd11 (ankyrin repeat domain 11)
- Rpl38 (ribosomal protein L38)
- Arsb (arylsulfatase B)
- Amer1 (APC membrane recruitment 1)
- Smoc2 (SPARC related modular calcium binding 2)
- Ror2 (receptor tyrosine kinase-like orphan receptor 2)
- Fgfr3 (fibroblast growth factor receptor 3)
- Kptn (kaptin)
- Fgfr2 (fibroblast growth factor receptor 2)
- Raf1 (Raf1 proto-oncogene, serine/threonine kinase)
- Crkl (Crk like proto-oncogene, adaptor protein)
- Idua (iduronidase, alpha-L)
- B3glct (beta-3-glucosyltransferase)
- Zic3 (zinc finger protein of the cerebellum 3)
- Plcb1 (phospholipase C, beta 1)
- Kras (Kras proto-oncogene, GTPase)
- Lama2 (laminin, alpha 2)
- Lztr1 (leucine-zipper-like transcriptional regulator, 1)
